positive regulation of respiratory gaseous exchange (GO:1903942)
Mus musculus, miEAA, GO Annotations indirect mature

microRNAs (3):
mmu-miR-335-3p, mmu-miR-324-3p, mmu-miR-692
